OMIM Gene-Disease Associations
Organism: Homo sapiens
Source: Harmonizome
Disease- or phenotype-causing gene mutations for heritable human diseases or phenotypes curated from biomedical publications

KRIT1 (hyperkeratotic cutaneous capillary-venous malformations associated with cerebral capillary malformations)
DARS1 (hypomyelination with brainstem and spinal cord involvement and leg spasticity)
LHX3 (pituitary hormone deficiency, combined, 3)
TCAP (cardiomyopathy, dilated, 1n)
WNT5A (robinow syndrome, autosomal dominant)
UNC119 (?cone-rod dystrophy; A retinal degeneration that is an inherited progressive disease that causes deterioration of the cone and rod photoreceptor cells and often results in blindness. (Human Disease Ontology, DOID_0050572))
PDK3 (?charcot-marie-tooth disease, x-linked dominant, 6)
COG4 (congenital disorder of glycosylation, type iij; Congenital disorder of glycosylation type IIj (CDG-IIj) is an extremely rare form of CDG syndrome (see this term) characterized clinically in the single reported case to date by seizures, some dysmorphic features, axial hyponia, slight peripheral hypertonia and hyperreflexia. (Orphanet Rare Disease Ontology, Orphanet_263501))
GNAS (acth-independent macronodular adrenal hyperplasia; ACTH-independent macronodular adrenal hyperplasia (AIMAH) is a rare cause of Cushing syndrome (CS; see this term) characterized by nodular enlargement of both adrenal glands (multiple nodules above 1 cm in diameter) that produce excess cortisol and features of adrenocorticotropic hormone (ACTH) independent CS (see this term). (Orphanet Rare Disease Ontology, Orphanet_189427))
KRT1 (keratosis palmoplantaris striata iii)
PML (leukemia, acute promyelocytic, pml/rara type)
KIF1C (spastic ataxia 2, autosomal recessive)
DOCK7 (epileptic encephalopathy, early infantile, 23)
DNM1L (optic atrophy 5)
MYP9 (myopia 9)
SOX9 (acampomelic campomelic dysplasia; An osteochondrodysplasia that has_material_basis_in a mutation in chromosome 17 which results_in bowing in the located_in tibia or located_in femur. (Human Disease Ontology, DOID_0050463))
DEL11P13 (wilms tumor, aniridia, genitourinary anomalies and mental retardation syndrome)
PRKDC (immunodeficiency 16, with or without neurologic abnormalities)
B3GNT1 (muscular dystrophy-dystroglycanopathy (congenital with brain and eye anomalies), type a, 13)
PTF1A (pancreatic and cerebellar agenesis)
SLC16A12 (cataract, juvenile, with microcornea and glucosuria)
ENO3 (?glycogen storage disease xiii)
PDGFRA (hypereosinophilic syndrome, idiopathic, resistant to imatinib)
BHLHE41 ([short sleeper])
GLM6 ({glioma susceptibility 6})
TBC1D4 ({diabetes mellitus, noninsulin-dependent, 5})
NOBOX (premature ovarian failure 5)
FLCN (birt-hogg-dube syndrome; OMIM mapping confirmed by DO. [SN]. (Human Disease Ontology, DOID_0050676))
IGAN2 ({iga nephropathy, susceptibility to, 2})
ACAN (spondyloepiphyseal dysplasia, kimberley type)
